Phenotype: Absent paranasal sinuses
Species: Homo sapiens
Database: Human Phenotype Ontology gene annotations
Description: Aplasia of the paranasal sinuses.
Identifier: HP:0002689
Synonyms: Absence of paranasal sinuses; Missing paranasal sinuses
Parent terms: is a Absent/hypoplastic paranasal sinuses

Genes with this phenotype in their diseases (2):
- RUNX2 (RUNX family transcription factor 2): cleidocranial dysplasia 1 (OMIM:119600)
- SFRP4 (secreted frizzled related protein 4): Pyle disease (OMIM:265900, 1/2)
